Organism: Macaca mulatta
Source: Gene Ontology annotations
Aspect: biological process
Evidence codes: IEA electronic annotation

Genes annotated directly (3):
- MS4A1 (membrane spanning 4-domains A1): involved in, IEA
- TRPV1 (transient receptor potential cation channel subfamily V member 1): involved in, IEA
- TRPV4 (transient receptor potential cation channel subfamily V member 4): involved in, IEA

Further genes annotated to more specific terms (14):
- TRPV5 (transient receptor potential cation channel subfamily V member 5)
- CACNA1S (calcium voltage-gated channel subunit alpha1 S)
- TRPM1 (transient receptor potential cation channel subfamily M member 1)
- TRPV3 (transient receptor potential cation channel subfamily V member 3)
- SLC24A4 (solute carrier family 24 member 4)
- CACNA1C (calcium voltage-gated channel subunit alpha1 C)
- CACNA1B (calcium voltage-gated channel subunit alpha1 B)
- TRPV6 (transient receptor potential cation channel subfamily V member 6)
- CACNA1D (calcium voltage-gated channel subunit alpha1 D)
- CACNA1E (calcium voltage-gated channel subunit alpha1 E)
- CACNA1A (calcium voltage-gated channel subunit alpha1 A)
- CACNA1F (calcium voltage-gated channel subunit alpha1 F)
- SLC24A2 (solute carrier family 24 member 2)
- TRPV2 (transient receptor potential cation channel subfamily V member 2)

GO term: calcium ion import into cytosol
The directed movement of calcium ion into a cytosol.
Identifier: GO:1902656
Parent terms: is a calcium ion transport
Child terms with annotated genes: calcium ion import across plasma membrane (16)
